Newfoundland cone-rod dystrophy
Rattus norvegicus, Alliance of Genome Resources disease annotations

A cone-rod dystrophy that has material basis in homozygous or compound heterozygous mutation in the RLBP1 gene on chromosome 15q26.

Identifier: DOID:0111015
Synonyms: NFRCD
Parent terms: is a cone-rod dystrophy; is a retinitis pigmentosa
Evidence codes: IEA electronic annotation

Associated genes (1):
- Rlbp1 (retinaldehyde binding protein 1): implicated via orthology, IEA based on RLBP1 (Hsa), rlbp1a (Dre)
